Pathway: lidocaine pharmacokinetics pathway
Species: Homo sapiens
Database: Rat Genome Database Pathway Ontology annotations
Description: The pathway of processing - absorption, distribution, metabolism or elimination - of lidocaine. Genetic variations can result in changes in the availability of the drug.
Identifier: PW:0002537
Parent terms: is a lidocaine drug pathway
Evidence codes: EXP inferred from experiment

Genes annotated directly: EXP from SMPDB (4):
- CYP1A2 (cytochrome P450 family 1 subfamily A member 2)
- SCN1B (sodium voltage-gated channel beta subunit 1)
- SCN10A (sodium voltage-gated channel alpha subunit 10)
- CYP3A4 (cytochrome P450 family 3 subfamily A member 4)
